# P2RY6

Organism: Homo sapiens
Source: miEAA, miRTarBase mature

microRNAs (8):
- hsa-miR-4515
- hsa-miR-6760-3p
- hsa-miR-1288-3p
- hsa-miR-1269b
- hsa-miR-3120-5p
- hsa-miR-1269a
- hsa-miR-4740-5p
- hsa-miR-26b-5p
